Gene list: phosphothreonine
Species: Homo sapiens
Database: Harmonizome dataset Phosphosite Textmining Biological Term Annotations
Set type: biological term
Association: protein-biological term associations by occurrence of biological term in abstracts of publications describing phosphosite on protein
Measurement: association by text-mining

Genes (189):
EIF4EBP1, RNF7, ARHGEF2, CCNE1, ETS1, RRM2, CNN3, KCNQ2, STK4, BLM, MAP2K1, CBL, CDC25A, FOXO1, CDC25C, AKT1, H1-5, CAMK2B, DAPK3, GDPD5, STK11, PRKDC, POLR2A, RPA2, RPS6KB2,
HSPB1, PKMYT1, CTPS1, FLII, TNNT2, PLN, BDKRB2, AKTIP, EIF2B5, MAP3K5, DLG4, CCND1, MYOD1, UNG, PRKAB1, ADD1, E2F1, PAK1, COX5A, SIK2, VASP, CLSPN, DAZAP1, CTNND2, PPP1R12A,
EZR, RYR2, CHEK1, ATP2B2, PRKAA1, SRC, IL1R1, WNK1, RPS6KB1, SIK1, INSR, PXN, CCNE2, EEF2, CAMK2A, RB1, PTEN, CACNB2, PKN1, NFAT5, TP63, USP8, RDX, PITPNM1, DUSP6,
ETS2, PPP2R5D, CORO1A, MSN, PRKCB, CDC6, PPP1R2, KIF2C, MYBL2, PINK1, WASL, IRS1, ITGB4, TRAF2, MAP3K7, NRIP1, AR, AKT2, MYL12B, DPYSL2, OPRM1, CREB1, PIN1, CSNK2A1, SP1,
MCM3, LRRK2, LIMK2, PPP1R1B, CAMKK1, MAPK14, PRKN, PRLR, MDC1, AURKA, RCHY1, PRKAA2, CCND2, ITGB3, APP, KCNB1, CAMK2D, PLK1, NOS3, RPTOR, TNNI3, VRK1, TTK, HSP90AA1, EIF2AK2,
RYR1, FLI1, PPARGC1A, CHAT, GSK3A, HSF1, MAPK3, PRL, NR2C1, AIRE, PRKCZ, ORC2, MAFA, MAPK1, LIMK1, SMARCD3, VTN, MDM2, CDK1, CLDN1, TBC1D4, MYH9, BRAF, BTK, RICTOR,
ADD2, TP53, RPS3, H3C1, MAPKAPK2, NR3C1, SSTR2, PARD3, PLEC, BIK, ACACA, CDKN1B, LRP6, PDCD10, EGFR, PELI1, TAL1, SOX2, CLDN16, MAP2, MAP3K8, MAPT, SUN2, MMP2, SSTR5,
CDK2, ATF2, CNN1, BIRC5, ANXA2, H1-2, SELP, BECN1, STRAP, GYS1, KCNQ3, GRM1, GSK3B, COX4I1
